Organism: Homo sapiens
Source: Gene Ontology annotations
Aspect: biological process
Evidence codes: IEA electronic annotation; ISS sequence or structural similarity

Genes annotated directly (1):
- IRX3 (iroquois homeobox 3): involved in, ISS; IEA

Further genes annotated to more specific terms (1):
- TBX5 (T-box transcription factor 5)

GO term: His-Purkinje system cell differentiation
The process in which a relatively unspecialized cell acquires the specialized structural and/or functional features of a cell of the His-Purkinje system. These cells form the fibers regulate cardiac muscle contraction in the ventricles.
Identifier: GO:0060932
Parent terms: is a cardiac muscle cell differentiation; part of His-Purkinje system development
Child terms with annotated genes: atrioventricular bundle cell differentiation (2)
